Organism: Rattus norvegicus
Source: Alliance of Genome Resources disease annotations
Evidence codes: IEA electronic annotation

Associated genes (1):
- Gja1 (gap junction protein, alpha 1): implicated via orthology, IEA based on GJA1 (Hsa)

Disease: syndactyly type 3
A syndactyly characterized by complete and bilateral syndactyly between the 4th and 5th fingers that has material basis in heterozygous mutation in the GJA1 gene on chromosome 6q22.31.
Identifier: DOID:0111817
Synonyms: familial syndactyly type 3; Ring and little finger syndactyly; ringand little finger syndactyly; SDTY3; syndactyly of fingers 4 and 5; Syndactyly of fingers four and five
Parent terms: is a autosomal dominant disease; is a syndactyly
